GO term: protein homotetramerization
Species: Danio rerio
Database: Gene Ontology annotations
Description: The formation of a protein homotetramer, a macromolecular structure consisting of four noncovalently associated identical subunits.
Identifier: GO:0051289
Synonyms: protein homotetramer assembly; protein homotetramer biosynthesis; protein homotetramer biosynthetic process; protein homotetramer formation
Parent terms: is a protein homooligomerization; is a protein tetramerization
Aspect: biological process
Evidence codes: IDA direct assay; IEA electronic annotation; IPI physical interaction; ISS sequence or structural similarity

Genes annotated directly (3):
- trpm2 (transient receptor potential cation channel, subfamily M, member 2): involved in, IDA PMID:30250252
- uox (urate oxidase): acts upstream of or within, IPI with uox PMID:27922051
- usp16 (ubiquitin specific peptidase 16): involved in, ISS; IEA

Genes annotated directly: involved in, ISS (7):
- aldh9a1a.1 (aldehyde dehydrogenase 9 family, member A1a, tandem duplicate 1)
- aldh9a1b (aldehyde dehydrogenase 9 family, member A1b)
- atp5if1a (ATP synthase inhibitory factor subunit 1a)
- atp5if1b (ATP synthase inhibitory factor subunit 1b)
- samhd1a (SAM domain and HD domain 1a)
- tdo2a (tryptophan 2,3-dioxygenase a)
- tdo2b (tryptophan 2,3-dioxygenase b)

Genes annotated directly: involved in, IEA (5):
crtc1a, crtc3, crtc1b, evlb, crtc2
